Organism: Homo sapiens
Source: ChEA3 tissue library, other lower GI
Content: genes co-expressed with the factor in samples of this tissue

Co-expressed genes (300):
PLCXD2, A1CF, GIPC2, SLC2A2, SAR1B, PBLD, TMEM236, PLA2G12B, MRO, BEST2, RNF128, CHPT1, NPY6RP, GCNT1, ANKS4B, TRIM10, CXADR, OTC, ACE2, CRYBG1, PANK1, CYP2C18, SDR42E1, ASAH2, NR5A2,
OIT3, MYO5B, PLD1, ACOX1, CASP10, MYO6, PAQR8, CDH17, SMLR1, FOLH1, CDS1, BCL2L15, STX3, TEP1, TNIK, RBM47, GALC, CYP2C19, LY75, STX7, DNHD1, DEPDC7, CYP3A5, EMB, GBA3,
CHRNA7, HSD17B11, ADGRG4, PPARA, CLRN3, MOB3B, IYD, SLC15A1, TM4SF20, B3GNT5, MTARC2, DSC2, RAB3IP, SULT1B1, SLC30A10, HNF4G, GUCY2C, TNFRSF11A, CROT, ME2, CARMIL1, LNX2, CORO2A, CCR6, AADAC,
CYP4V2, CHP2, ADGRG7, MIA2, ELOVL7, F11R, ESRRG, AGMO, SLC26A3, PLEKHS1, SDR16C5, ENTPD5, ETFDH, SLC5A1, AKR7L, SLC35G1, NDUFS1, FMO5, RALGPS1, ATP8B1, CFTR, TSPAN8, CA13, F2RL1, HTR4,
ARL4A, RAB11FIP1, XK, SEMA6D, SLC46A3, KCNK10, PRKG2, SLC9C1, VIL1, TDP2, GALM, NR1I2, GCNT4, TMEM45B, OAT, FUCA1, RBP2, SLC6A20, CCDC68, TINAG, TOM1L1, TDRD7, DENND5B, SI, BTNL8,
CCL15, DDC, KBTBD11, RAVER2, PFKFB2, SLC35D1, RDH5, RP11-407N17.3, PALS1, EPCAM, NDFIP2, BTNL3, CYP2C9, LPIN2, NAT2, PIWIL4, C5, GPHRB, ALDH3A2, TNR, GDA, AQP11, SCP2, C1orf115, BCL2L14,
EPHX2, MOGAT3, GRAMD1B, DUSP16, QNG1, XKRX, GLS, VPS13A, SLC5A12, SULT2A1, DENND1B, CHN2, CNPY1, GK, HSH2D, NCOA4, ABHD3, UNC93A, SH3BGRL2, ABCC2, LYSMD2, MEP1A, ISX, NELL2, DAB1,
TRPC7, GPR160, GATM, CILK1, NFATC2, PLEKHH1, SLC31A1, PAG1, ATRN, FCAMR, MYORG, SGSM1, AC112229.1, EPB41L4B, CIMAP2, PPIP5K1, SYK, RNF113B, SLC17A4, CCK, TRPV1, NHSL1, PPP1CC, DSP, LRRC19,
EPB41, PPARGC1B, SOX6, UNC5D, SH3RF2, GNAT3, VPS35, SNRPGP2, MYO1A, FAM3B, ABCC13, MYRFL, SLC5A9, ACKR4, CCNG1P1, ACVR1C, EIF4A2P3, SLC35A3, ATP1B1, MGAT4A, CPS1, SLC16A10, ADTRP, NEUROD1, ENTPD7,
KCNJ3, IDH3A, CDC50B, NR1H4, MTND4P20, NEDD4L, BCL11B, MPP7, EPB41L3, LRATD1, GPAT3, UGT8, RNFT1P2, ABCC6, GCH1, HACD2, FDX1, PCYT1A, ANXA13, HKDC1, ARHGEF26, TRIM36, MAB21L4, SLC25A16, ERBB3,
MRPS15P1, RP5-837O21.2, FZD5, PYDC1, FGD4, SIGLEC12, SLC6A19, PON2, MAGI3, TMPRSS2, TLDC2, ERICH4, SLC4A4, FARP2, LPAR5, CTC-454I21.3, HHLA2, RP11-350D23.4, EIF1P7, HNF4A, KLHDC2, GSTA1, HACL1, S100G, DHX9P1,
RP11-471G13.2, PRSS29P, MB21D2, TMCC3, CTD-2313J17.3, SLC25A15, RP11-386I14.2, POF1B, RFFL, PLEKHA7, RP11-400G3.5, C1GALT1, CTC-518B2.8, ACTL7B, CYCSP5, CDKN2B, KLF5, SUCLG2, SACK1B, SLC2A9, GOLGA4, MACC1, PDZD7, RP11-346J10.3, PIPOX

Transcription factor: SCML4 (Scm polycomb group protein like 4)
